# ER overload response

Organism: Homo sapiens
Source: Harmonizome dataset GO Biological Process Annotations 2023
Set type: biological process
Association: gene-biological process associations from curated gene annotations
Measurement: association by literature curation

The series of molecular signals generated by the accumulation of normal or misfolded proteins in the endoplasmic reticulum and leading to activation of transcription by NF-kappaB. (Gene Ontology, GO_0006983)

Genes (8):
TP53, DDIT3, WFS1, ATG10, GSK3B, SELENOS, TMCO1, EIF2AK3

Link: http://amigo.geneontology.org/amigo/term/GO_0006983
